microvillus
Homo sapiens, Harmonizome dataset COMPARTMENTS Text-mining Protein Localization Evidence Scores

Thin cylindrical membrane-covered projections on the surface of an animal cell containing a core bundle of actin filaments. Present in especially large numbers on the absorptive surface of intestinal cells. (Gene Ontology, GO_0005902)

Set type: cellular component
Association: protein-cellular component associations from automated text-mining of biomedical literature
Measurement: association by text-mining

Genes (450):
CDH23 EZR PCDH15 ANPEP SI ALPG ALPL ALPP ESPN LCT PLS1 MYO7A RDX MSN MYO15A WHRN USH1C NHERF1 DPP4 DNAH8 LAP3 FSCN1 MYO1A ATP2B2 MEP1A
TREH FTL FTH1 MEP1B DPEP1 RHO ENPEP MYO6 GGT1 ACP3 INS LRP2 ALB SELL CLRN1 MME TJP1 CALM2 CALM3 CALM1 NHERF2 MYO3A MMEL1 NPEPPS TG
MYO5B GNAT3 PTPRQ FSCN2 AFP NT5E ADGRV1 PTH MGAM KEL KRT7 CALB2 TRIOBP GANAB MYO1C SELPLG SLC9A3 CD44 FN1 ICAM1 KRT18 TF MYH15 VILL KRT20
USH2A CDH1 STRCP1 STRC DPEP3 DPEP2 CLIC5 MFRP KRT3 FSCN3 ATOH1 OCLN DNM2 ALPI USH1G KRT5 DMBT1 KRT19 GANC MCOLN3 GAST PTPRR TMC2 TMIE TPRN
ENO2 TPO RLBP1 PROM1 AQP1 ACTG1 CBLIF EPS8 ENGASE CD9 GLDN RPE65 ITIH2 AVP MYO7B F8 POU4F3 CLDN7 SST CSH1 CA2 GCG GGT6 GGT7 CSH2
GGT5 GGTLC1 TPM1 DTX3 ATP6V1E1 INSR SLC9A4 CDHR2 THBD RRH ANO2 EPB41 MYO1E AQP5 RBSN GRXCR1 MUC5B PDZK1 SCGB2A1 GFAP CLDN1 ENPP7 MYO3B VCAM1 PTGER4
GSN SPN ELMOD3 KRT8 ELMOD1 ACE VEZT ZNF77 GGT2P PRR16 MYH1 ESR1 SLC3A1 POMC IRF6 CYB5R3 CALCA CPM AQP9 LOXHD1 MUC1 ATP8B1 XPNPEP3 VCL SELP
ANXA13 MUC16 TMC1 ACTB LYZ CD300LG CD34 CD302 TECTA PROM2 MUC2 MUC4 PDPN CEACAM16 NKX2-1 CNTNAP1 IGF1 FCHSD1 CEACAM1 ADGRG2 XPNPEP2 ITGB2 CD79A MUC3A TBC1D10A
CDC42 CASP3 CSN1S1 GPR148 ANXA2 ELMOD2 ATP4A BBS2 ADGRG6 PLCB2 SOD2 SLC15A1 CES5A CDHR5 ANKK1 TWF2 CALB1 KNCN EFHD2 GAA MSLN HSD17B2 KPTN CDX2 SACK1H
SCARB1 EGFR ANK1 ATP12A PNLIP CLPS EPS8L2 PCNA EIF3A KNG1 PIP SLC9A1 WT1 CDX1 GOT2 IGSF8 TRPA1 MYO1B AQP8 PJVK SLC4A11 PLS3 FOXA2 BARHL1 GUCY2C
PTH1R SYNJ2 PDZD7 LGALS4 NPR1 RAC3 DNTT RAC1 SELE TGFB1 CD4 ATP11A CD86 MADCAM1 MYH14 PRICKLE1 PYM1 KRT12 ICAM2 SLC2A2 CAT AQP7 SYP MLPH SCGB1A1
PITPNM1 ITIH1 THY1 TTR DGAT2L6 ATP6V1B1 TAS2R38 UPK1B B3GAT1 SLC11A2 MGAT4C PGR TMPRSS15 PTPRH COBL ADCY2 CHGA KRT14 KLK3 KRT17 TFRC OTOG ENTPD1 UPK3A WWOX
NFASC TAP1 VANGL2 MUC20 G6PC1 AQP2 OPN4 ARHGAP17 PTPRC TBC1D24 CNTN1 SLC12A1 WAS TRIM50 TNF SLC2A1 CNGA3 GSTA3 ARHGDIA GSTA4 HES1 GSTA2 SMAD5-AS1 GSTA1 ASAH2
PFN4 CFTR PKLR NCBP1 TCN2 FGF2 DSP LALBA DVL2 GOT1 SLC16A7 PKD2L1 PCDH11Y PFN2 ABCB11 GPANK1 IGKV3-20 RAB8A GUSB TP53 STK10 S100G PCDH11X ODC1 DDR1
CALCOCO2 LIPF OCM PIR FCHSD2 PFN1 EPCAM RHOBTB1 CCL14 MCAM EMILIN1 CLIC6 VIP HCN1 TECTB ITGA4 OLIG2 AQP3 NEXN TAC1 RIPOR2 UPK1A MYO1H NAALAD2 OCM2
NPS HRAS ISX SVIL GPR139 SLC13A4 PDE6C DACT2 NRCAM PRX SDC3 DAG1 BMP1 ARRB1 AMPH LAMA2 MISP C4BPA CNGA4 ATP2B1 CIB2 CPLX3 MYO5A LHFPL5 MIR183
C4B DOCK4 MCOLN2 EPB41L1 MSRB3 LRRC4C ARL5B LAMB2 ITGA8 EDA SYBU MBNL2 LIG3 FURIN MYH9 MYO1F PIGY EHD4 MARCHF7 ZAN TSPAN8 SPA17 ATP8A1 TRPM1 DOCK2
DVL3 UNC45B MKS1 EHD2 ATP2B3 NR1D1 ASIC2 DOCK5 NOTCH1 LSS SHB PACSIN1 NEUROG1 STT3A CNGB1 ENTPD2 OPA1 NOX3 PTPRD ARL2 RARG PTPN12 ATP2B4 BDKRB1 PTK7
